Organism: Mus musculus
Source: Mouse Genome Informatics, Mammalian Phenotype annotations of single-gene genotypes

Genes whose perturbation gives this phenotype (2):
- Arsk (arylsulfatase K): Arsk<tm1b(KOMP)Wtsi>/Arsk<tm1b(KOMP)Wtsi> PMID:32856704
- Nfat5 (nuclear factor of activated T cells 5): Nfat5<tm1Rao>/Nfat5<tm1Rao> PMID:14983020

Phenotype: abnormal kidney outer medulla inner stripe morphology
any structural anomaly of the deep, centrally located portion of the renal outer medulla that is traversed by thin descending and thick ascending portions of the loops of Henle
Identifier: MP:0011378
Parent terms: is a abnormal kidney outer medulla morphology
